Compound: WAY-340873
Species: Homo sapiens
Database: Probes & Drugs

Targets (8):
- MDM2 (MDM2 proto-oncogene): biochemical pActivity 5.88
- RORC (RAR related orphan receptor C): biochemical pActivity 5.65
- ALDH1A1 (aldehyde dehydrogenase 1 family member A1): biochemical pActivity 4.75
- KDM4E (lysine demethylase 4E): biochemical pActivity 4.6
- MAPT (microtubule associated protein tau): biochemical pActivity 4.8
- NPC1 (NPC intracellular cholesterol transporter 1): biochemical pActivity 6.5
- FFP: biochemical pActivity 4.45
- MDM4 (MDM4 regulator of p53): biochemical pActivity 5.88
